Relations of Homo sapiens LRCH3 in curated interaction databases, through Pathway Commons

LRCH3 interacts with ACTA1 (IntAct/BioGRID) [PMID 24255178]; ACTB (IntAct/BioGRID) [PMID 26496610]; ANK3 (BioGRID) [PMID 34079125]; ANKRD28 (IntAct/BioGRID) [PMID 29467281]; ANKRD50 (BioGRID) [PMID 33961781]; ANKRD52 (BioGRID) [PMID 29467281]; ARHGEF11 (IntAct/BioGRID) [PMID 32203420]; ATG16L1 (BioGRID) [PMID 30196744]; AURKA (BioGRID) [PMID 32989298]; BASP1 (IntAct/BioGRID) [PMID 24255178]; BMI1 (IntAct) [PMID 34316702]; CALD1 (IntAct/BioGRID) [PMID 24255178]; CALM1 (BioGRID) [PMID 35271311]; CALM2 (BioGRID) [PMID 35271311]; CALM3 (BioGRID) [PMID 35271311]; CAPZA2 (IntAct/BioGRID) [PMID 26496610]; CBX5 (IntAct/BioGRID) [PMID 28514442]; CCNF (BioGRID) [PMID 33729478]; CDC42 (BioGRID) [PMID 31871319]; CEP57 (BioGRID) [PMID 23443559]; CFTR (IntAct) [PMID 36012204]; COPB2 (BioGRID) [PMID 35271311]; CORO1C (IntAct/BioGRID) [PMID 24255178]; CRLF3 (IntAct/BioGRID) [PMID 24255178]; CTBP1 (IntAct) [PMID 31041561].
LRCH3 interacts with CXCL6 (BioGRID) [PMID 33961781]; DBN1 (IntAct/BioGRID) [PMID 24255178]; DCAF7 (IntAct/BioGRID) [PMID 27173435]; DCPS (BioGRID) [PMID 29478914]; DDX39B (BioGRID) [PMID 35973989]; DGCR6L (IntAct/BioGRID) [PMID 32296183]; DNAAF11 (IntAct/BioGRID) [PMID 32296183]; DOCK6 (IntAct/BioGRID) [PMID 24255178, 28514442, 32203420, 33961781]; DOCK7 (IntAct/BioGRID) [PMID 24255178, 28514442, 29467281, 32203420, 33961781, 35271311]; DOCK8 (IntAct/BioGRID) [PMID 24255178, 25416956, 28514442, 32203420, 33961781]; DPM2 (BioGRID) [PMID 33961781]; DYRK1A (IntAct/BioGRID) [PMID 28514442, 30773093, 33961781]; E2F4 (BioGRID) [PMID 35253629]; EGLN3 (IntAct/BioGRID) [PMID 26972000]; ERBB2 (IntAct) [PMID 34591642]; ERLEC1 (BioGRID) [PMID 33961781]; ESR1 (IntAct/BioGRID) [PMID 31527615]; ESR2 (BioGRID) [PMID 29509190]; FBXW7 (BioGRID) [PMID 33658012]; FBXW8 (BioGRID) [PMID 31343991]; GAGE5 (BioGRID) [PMID 33961781]; HDAC1 (BioGRID) [PMID 35271311]; HDAC6 (BioGRID) [PMID 35676659]; HNRNPL (BioGRID) [PMID 28611215]; IFI16 (BioGRID) [PMID 33961781].
LRCH3 interacts with KIF14 (BioGRID) [PMID 31586073]; KIF20A (BioGRID) [PMID 31586073]; LIMA1 (IntAct/BioGRID) [PMID 24255178]; LRCH1 (IntAct/BioGRID) [PMID 24255178, 28514442, 33961781]; LRCH2 (IntAct/BioGRID) [PMID 24255178, 28514442, 33961781]; LRCH4 (IntAct/BioGRID) [PMID 28514442, 33961781]; MALL (BioGRID) [PMID 33961781]; MAPT (IntAct) [PMID 35063084]; MIF (BioGRID) [PMID 35271311]; MLKL (IntAct/BioGRID) [PMID 26496610]; MOB1A (IntAct/BioGRID) [PMID 24255178, 37536630]; MOB1B (IntAct/BioGRID) [PMID 24255178, 37536630]; MTMR10 (BioGRID) [PMID 33961781]; MYC (BioGRID) [PMID 35013218]; MYO6 (IntAct/BioGRID) [PMID 29467281, 35271311]; NTRK1 (BioGRID) [PMID 25921289]; NUDCD1 (IntAct) [PMID 29021621]; PAN2 (BioGRID) [PMID 23398456]; PARD6A (IntAct/BioGRID) [PMID 26496610]; PARD6B (IntAct/BioGRID) [PMID 26496610]; PIH1D1 (IntAct/BioGRID) [PMID 26186194, 28514442, 32296183, 33961781]; PPP4R3A (IntAct/BioGRID) [PMID 26496610]; PTP4A3 (BioGRID) [PMID 33961781]; RAB7A (BioGRID) [PMID 34432599]; RAC1 (BioGRID) [PMID 31871319].
LRCH3 interacts with RBX1 (BioGRID) [PMID 33961781]; RNF26 (BioGRID) [PMID 32614325]; RSU1 (IntAct/BioGRID) [PMID 24255178]; S100P (BioGRID) [PMID 33961781]; SAA1 (BioGRID) [PMID 33961781]; SCARB2 (IntAct/BioGRID) [PMID 30833792]; SEPTIN10 (IntAct/BioGRID) [PMID 29467281]; SEPTIN11 (BioGRID) [PMID 29467281]; SEPTIN7 (BioGRID) [PMID 29467281]; SEPTIN8 (BioGRID) [PMID 29467281]; SEPTIN9 (BioGRID) [PMID 29467281]; SH3BGRL (BioGRID) [PMID 33961781]; SIRT6 (BioGRID) [PMID 34244565]; SLITRK2 (BioGRID) [PMID 33961781]; SMAD4 (BioGRID) [PMID 31932471]; SNTB1 (BioGRID) [PMID 29467281]; SNTB2 (BioGRID) [PMID 29467281]; SUGT1 (IntAct/BioGRID) [PMID 24255178, 25036637, 28514442, 33961781]; TMOD3 (IntAct/BioGRID) [PMID 28514442, 33961781]; TMSB4Y (BioGRID) [PMID 33961781]; TPM1 (IntAct/BioGRID) [PMID 24255178]; TPX2 (BioGRID) [PMID 33961781]; TULP3 (BioGRID) [PMID 33187986]; UBE2V2 (BioGRID) [PMID 33961781]; UQCR11 (BioGRID) [PMID 33961781].
LRCH3 interacts with UTRN (BioGRID) [PMID 29467281]; VAMP5 (IntAct/BioGRID) [PMID 30833792]; VCPIP1 (IntAct/BioGRID) [PMID 28514442, 33961781]; VIRMA (BioGRID) [PMID 29507755]; YWHAG (BioGRID/HPRD) [PMID 15324660, 35271311]; ZRANB1 (BioGRID) [PMID 35944360].
LRCH3 is in a complex with DOCK7 (IntAct) [PMID 14681455, 29467281]; MYO6 (IntAct) [PMID 14681455, 29467281].